# ERO1LB

Organism: Homo sapiens
Source: miEAA, NPInter mature

microRNAs (13):
- hsa-miR-106b-3p
- hsa-miR-129-2-3p
- hsa-miR-1291
- hsa-miR-193b-3p
- hsa-miR-223-3p
- hsa-miR-3149
- hsa-miR-378a-3p
- hsa-miR-4269
- hsa-miR-514a-3p
- hsa-miR-514b-3p
- hsa-miR-602
- hsa-miR-643
- hsa-miR-877-3p
